Organism: Homo sapiens
Source: DisGeNET, all sources
Class: Neoplastic Process

Score 0.3 or more (36):
- APC (APC regulator of Wnt signaling pathway)
- BCL2 (BCL2 apoptosis regulator)
- CTNNB1 (catenin beta 1)
- IGF1 (insulin like growth factor 1)
- KCNJ5 (potassium inwardly rectifying channel subfamily J member 5)
- KRAS (KRas proto-oncogene, GTPase)
- PRL (prolactin)
- TP53 (tumor protein p53)
- TSHR (thyroid stimulating hormone receptor)
- AIP (AHR interacting HSP90 co-chaperone)
- MUC2 (mucin 2, oligomeric mucus/gel-forming)
- AMACR (alpha-methylacyl-CoA racemase)
- CACNA1D (calcium voltage-gated channel subunit alpha1 D)
- VHL (von Hippel-Lindau tumor suppressor)
- ATP1A1 (ATPase Na+/K+ transporting subunit alpha 1)
- SELENOP (selenoprotein P)
- ALOX5 (arachidonate 5-lipoxygenase)
- ATP2A3 (ATPase sarcoplasmic/endoplasmic reticulum Ca2+ transporting 3)
- ATP2B3 (ATPase plasma membrane Ca2+ transporting 3)
- BCL2L1 (BCL2 like 1)
- CYP1B1 (cytochrome P450 family 1 subfamily B member 1)
- SLC19A1 (solute carrier family 19 member 1)
- TXNRD1 (thioredoxin reductase 1)
- TRPM7 (transient receptor potential cation channel subfamily M member 7)
- GJA1 (gap junction protein alpha 1)
- GJB1 (gap junction protein beta 1)
- MTRR (5-methyltetrahydrofolate-homocysteine methyltransferase reductase)
- NF1 (neurofibromin 1)
- PTMA (prothymosin alpha)
- TCN2 (transcobalamin 2)
- ABCG2 (ATP binding cassette subfamily G member 2 (JR blood group))
- SUZ12 (SUZ12 polycomb repressive complex 2 subunit)
- MIR144 (microRNA 144)
- MIR345 (microRNA 345)
- MIR425 (microRNA 425)
- MIR497 (microRNA 497)

Score 0.1 to 0.3 (43):
- CCND1 (cyclin D1)
- BRAF (B-Raf proto-oncogene, serine/threonine kinase)
- CD44 (CD44 molecule (IN blood group))
- CDKN2A (cyclin dependent kinase inhibitor 2A)
- CEACAM5 (CEA cell adhesion molecule 5)
- CYP11B2 (cytochrome P450 family 11 subfamily B member 2)
- EGFR (epidermal growth factor receptor)
- ESR1 (estrogen receptor 1)
- GH1 (growth hormone 1)
- GNAS (GNAS complex locus)
- HRAS (HRas proto-oncogene, GTPase)
- IGF2 (insulin like growth factor 2)
- SMAD4 (SMAD family member 4)
- MC2R (melanocortin 2 receptor)
- MEN1 (menin 1)
- MGMT (O-6-methylguanine-DNA methyltransferase)
- MKI67 (marker of proliferation Ki-67)
- MLH1 (mutL homolog 1)
- MMP7 (matrix metallopeptidase 7)
- MRC1 (mannose receptor C-type 1)
- MSH2 (mutS homolog 2)
- MT-CO2 (mitochondrially encoded cytochrome c oxidase II)
- MTHFR (methylenetetrahydrofolate reductase)
- MUTYH (mutY DNA glycosylase)
- POMC (proopiomelanocortin)
- POU1F1 (POU class 1 homeobox 1)
- PRKACA (protein kinase cAMP-activated catalytic subunit alpha)
- PTH (parathyroid hormone)
- PTGS2 (prostaglandin-endoperoxide synthase 2)
- BRD2 (bromodomain containing 2)
- SFRP2 (secreted frizzled related protein 2)
- SLC20A1 (solute carrier family 20 member 1)
- TRIM21 (tripartite motif containing 21)
- SST (somatostatin)
- SSTR2 (somatostatin receptor 2)
- SSTR5 (somatostatin receptor 5)
- VEGFA (vascular endothelial growth factor A)
- LGR5 (leucine rich repeat containing G protein-coupled receptor 5)
- MIB1 (MIB E3 ubiquitin protein ligase 1)
- CDC73 (cell division cycle 73)
- MIR21 (microRNA 21)
- MTCO2P12 (MT-CO2 pseudogene 12)
- H3P10 (H3 histone pseudogene 10)

Score below 0.1, mostly text-mined (1104):
CALR, CYP11B1, PPARG, RET, HNF1A, NAT2, CRP, FAP, MSH6, PCNA, REN, TGFB1, TRH, VDR, PAX8, SEPTIN9, NR0B1, CRH, EGF, EPHB2, ERBB2, GHRH, GNRHR, NR3C1, HPGD,
NRAS, PIK3CA, SFRP1, HMGA2, CASR, CDKN1A, CDKN2B, FGF2, IL6, LEP, LGALS3, MMP1, MMP9, MUC1, MUC5AC, PRKAR1A, PTCH1, SLC2A1, VIM, KLF4, AKR1B1, BAG1, CDX2, CYP17A1, DCC,
SLC26A3, EPHX1, ETS1, GAPDH, HIF1A, IFI27, CXCL8, IL10, LEPR, MYC, ODC1, OGG1, PLAG1, MAPK1, PSMD9, TFF1, TPO, ZNRD2, DCTN6, PDE11A, TMED7, TICAM2, TMED7-TICAM2, H3P23, AKT1,
ATM, CEACAM1, RUNX3, NQO1, ENPEP, FOLR1, MTOR, GATA6, GHRHR, HDAC2, HSD11B2, KIT, MCM2, NME1, PMS2, CXCL12, SLC5A5, SSTR1, SSTR3, STK11, THBS1, TP73, USP8, DCLK1, BCL2L11,
WIF1, SIRT1, PDCD4, KRT20, REG4, SLC5A8, MIR143, MIR34A, MIR503, APEX1, APRT, FAS, BAX, BMI1, CASP3, CDH13, CDK4, CDKN2C, COX8A, ACE, DRD2, EDN1, EZH2, F9, FDXR,
FHIT, NR5A1, GAST, GHR, GHSR, GIP, GLI1, GLUL, HTC2, IGF1R, IGF2R, IGFBP3, IL17A, INS, KCNH2, KRT7, LHCGR, MET, MFAP1, MIF, NEUROD1, NOTCH1, SLC26A4, ABCB1, PROP1,
TAS2R38, PTGS1, RAF1, SGK1, SOX2, STAT3, TCF4, TCF7L2, TERT, TFF3, TG, TIMP1, NKX2-1, TRHR, XRCC1, CCDC6, PROM1, TBX19, GCM2, ADIPOQ, GDF15, CLOCK, RASSF1, ANXA10, UGT1A6,
RNF43, ARHGAP24, SLCO6A1, GSTK1, ACF, MIR137, MIR135B, LOC110806263, NAT1, ADH1C, AFP, JAG1, AGTR1, ALB, ALCAM, ALDH1A1, ALOX12, ALOX15, APBA1, KLK3, AR, B2M, BAAT, BLM, BMP4,
BUB1, BUB1B, CASP8, CCK, CCKBR, CD34, CDH3, CDK2, CDKN1B, CDKN1C, CGA, CEACAM3, CEACAM7, CEACAM4, CHRM3, CLU, CPA1, CLDN4, CLDN7, CPOX, CRHR1, CSE1L, CTSE, CXADR, CYP1A1,
CYP1A2, CYP2C9, CYP19A1, SLC26A2, TYMP, EDNRA, EDNRB, ELAVL1, EPHB3, ERBB3, ERCC2, FGF13, FHL2, G6PC1, XRCC6, GATA2, GATA4, GPC3, FFAR2, GPT, CXCL1, GSTM1, HGF, HES1, HSD11B1,
HSPA4, IFNG, IL1RN, INHA, INSR, KCNJ1, LIF, MAL, MME, ABCC1, MSH3, MSI1, MT3, MUC6, MYB, NFE2L2, NPM1, NTRK1, PRKN, POLA1, PECAM1, PER1, PIK3CB, PIK3CD, PIK3CG,
PITX1, PPARD, PSG2, PTEN, PTGER4, PTGIS, PTHLH, PTPN11, PTPRJ, MOK, RB1, REG1A, SORT1, SDC2, SFRP4, SHH, SKP2, SLC12A1, SNAP25, SOX9, SPN, SULT1A1, SULT2A1, SYP, HNF1B,
TGFBR2, TIMP2, CRISP2, TTF1, VEGFB, VEGFC, SMC1A, AXIN2, ENC1, DLK1, PER3, SPHK1, SLC33A1, PTTG1, NHERF2, KL, COX5A, SCO2, GPA33, FST, CIB1, LILRB1, GADD45G, PRDM5, SPART,
SMUG1, SH3BP4, GREM1, ACAD8, NOX1, DKK3, CD274, GHRL, RETREG1, IMP3, SLC12A9, CEMIP, NDRG2, HAMP, THADA, NDRG4, PPP1R2C, SLC38A1, SPZ1, IL33, UCN3, LRG1, MUC17, PRSS55, MIR126,
MIR145, MIR148A, MIR150, MIR182, MIR210, MIR214, MIR29A, MIR375, CD24, MIR1290, PGR-AS1, LINC02210-CRHR1, ACACA, ADCY3, ADH1B, ADORA2B, PARP1, AGER, ALAS1, ALDH2, ALOX5AP, ANXA3, ANXA6, APBA2, BIRC5,
APOB, APOBEC1, APOD, APOE, FASLG, AREG, RND3, ARHGDIB, ARR3, ARSA, ASCL1, ASCL2, ZFHX3, ATP5F1B, ATR, AVP, BACH1, BAGE, BAK1, BCL2A1, BDKRB1, BDNF, BGLAP, BID, FOXL2,
BRCA1, BSG, KLF9, KLF5, BTK, TSPO, C3, MPPED2, CA1, CA8, CA9, CALCA, CASP10, CAV1, KRIT1, CCND3, CCNE1, MS4A1, CD80, CD86, CD36, SCARB1, CD74, CDK1, CDC25A,
CDH1, CDH17, CDKN3, CDO1, CGB3, CHGA, CHI3L1, CHUK, CIRBP, CNTF, COL1A2, COL2A1, COL4A6, COL11A1, MAP3K8, CR1, CRABP1, CREB1, CRHR2, CSF2, CSNK1D, CSNK1E, VCAN, CTBP1, CTBP2,
CTNND1, CTSB, CTSZ, CYB5A, CYLD, CYP2A6, CYP2D6, CYP2E1, CYP3A5, CYP11A1, CYP21A2, CYP24A1, CYP26A1, DEFA1, DEFA3, DEFA5, DES, DHCR24, DLD, DMBT1, DNMT3A, DNMT3B, DVL2, E2F4, LPAR1,
EEF1G, EGR3, EIF2S1, EPHA2, EIF4EBP1, ELANE, ELK3, ENO2, EPHB1, EPHB4, EPHB6, EPS8, EREG, ERV3-1, ESD, F2R, F3, FABP3, FABP6, ACSL4, FBN2, EFEMP1, FGF3, FGF4, FGFR4,
VEGFD, FOXM1, FLT4, FMO3, FN1, FOLH1, FOS, FSHB, FUT4, FUT8, FYN, GABPA, GCG, GDF1, GFRA2, GH2, GIPR, GCLC, GCLM, GLP1R, GLS, GNB3, MCHR1, GPX1, GPX2,
GRP, GSK3B, GSM1, GSN, GSTA1, GSTA4, GSTP1, GSTT1, GUCA2A, GUK1, GUSB, H2AZ1, HCRT, HCRTR1, HCRTR2, HFE, HGD, HIC1, HLA-B, HLA-DPB1, HMBS, HMGA1, HMOX1, HOXA9, HP,
HPT, HSD3B1, HSD17B1, HSPA5, HSP90AA1, HTN3, HTR4, TNC, IFN1@, IFNA1, IFNA2, IFNA13, IFNA17, IGFBP1, IGFBP2, IGFBP7, IGSF1, IHH, IL1B, IL2, IL6ST, IL9, INHBB, INHBC, INSL3,
ITGA4, ITGAV, ITGB2, EIF6, JAG2, CD82, KCNH1, KCNK3, KDR, KPNA2, KRT15, KRT17, KRT19, LAMA3, LAMP1, RPSA, LCN2, LECT2, LGALS4, LIFR, LIG4, LMAN1, LRP6, LSAMP, LUM,
LYZ, EPCAM, SMAD9, MAS1, MCC, MCL1, MCM7, MDK, MDM2, MDM4, RAB8A, MGAT5, MICE, MMP2, MMP3, MMP14, MPG, MPO, MPZ, MRE11, CITED1, MST1R, MSX1, MTAP, MT-CO1,
NUDT1, MTR, MUC3A, MUC4, MYH11, MYOD1, NAGLU, CEACAM6, RPL10A, NEDD9, NEFM, NELL1, NEUROG1, NF2, NFIB, NFKB1, NOTCH2, NOTCH3, NRCAM, NTHL1, ROR2, NTS, NTSR1, NR4A2, OGN,
OPRD1, OSM, SERPINE1, PAK1, PAX2, PCDHGC3, PCP4, PCSK1, PDE4B, PDE4C, PDGFRB, PGC, PGR, SERPINB5, SERPINE2, PKHD1, PLAU, PLEC, PLK1, PMP22, POLE, POR, PPP2R1B, PRKACB, PRKAR2B,
PRKCA, PRKCB, PRKCZ, MAPK3, MAP2K1, PRLR, PROS1, PROX1, KLK7, KLK6, PSG9, PSMC4, PSMD7, PSMD10, PTBP1, PTGDR, PTGER2, PTK2, PTPRC, PTPRF, PTPRG, PTPRM, PTX3, PVALB, PVR,
RAD51, RAP1A, RAP1B, RAP1GAP, RARB, PLAAT4, RBL1, RBP4, RELA, RIT2, RNASE3, RNH1, RNU1-4, RRAS, RXRA, S100A4, S100A11, SAT1, SCN7A, SCTR, CCL2, CCL4, CCL5, CCL20, CXCL5,
SDHC, SDHD, SHMT1, SKI, SKIL, SLC2A3, SLC6A2, SLC9A2, SLC9A3, HLTF, SMS, FSCN1, SORD, SP1, SPG7, SPINK1, SPP1, SRPK1, AURKA, STX1A, ABCC8, VAMP1, SYT1, TAC1, TACR1,
TARBP2, TARBP2P1, TBX1, TBP, TCF7, CRIPTO, PRDX2, TF, NR2F1, TFPI, TFRC, TGFA, TGFBR1, TGM1, TGM2, THBS2, THBS4, THRA, TIE1, TIMP3, TLE4, TLR4, TNF, TPD52, TPM3,
TSC2, TWIST1, TYMS, UBE2E2, UCN, SCGB1A1, WNT2, WNT3, WNT5A, XPA, XPC, XRCC5, YY1, YWHAZ, SF1, ZFP36, PCGF2, ZNF217, LEPQTL1, MALL, CXCR4, FZD5, SCG2, AIMP2, GHS,
TFPI2, FOSL1, FZD1, FZD6, FZD7, RASAL1, GCM1, PDE8B, TP63, DYNLL1, IRS2, BECN1, ABCC3, TNFSF10, SNAP23, TNFRSF11A, TNFRSF10A, NRP1, HDAC3, FUBP1, CACNA1H, CACNA1G, MBD4, MBD2, CLDN6,
CLDN2, CLDN1, USP10, HGS, ARHGEF2, MAGI1, TRIP10, LONP1, NHERF1, NRXN3, MED7, FHL5, CHST3, ATG5, NPEPPS, BAG4, CCL4L2, BCAR1, TOX, BMS1, SETDB1, DLEC1, MVP, SLC23A2, FGF19,
MED12, NR1I3, KCNE2, PDCD6IP, GJC1, DNM1L, RAD50, PDZK1IP1, CHST4, TRIM13, GPHN, RABEPK, LILRB2, LANCL1, DLC1, IFITM3, YAP1, PRMT5, GPNMB, CIB2, AGR2, OLFM4, MRPL28, SLCO1B1, POSTN,
NPRL2, IGF2BP2, TCFL5, NES, PLK2, PPP1R13L, POLR1G, SLC26A1, C1QL1, UTS2, SUB1, EBNA1BP2, KLK11, UBE2C, WDHD1, STRAP, CHEK2, AKAP10, PNKP, ACKR5, MGLL, CILK1, ZHX2, DIS3, ATF6,
ACIN1, SPEN, NCOA6, LRCH1, TBC1D9, PMPCA, ARC, SATB2, USP22, SYNM, SYNE1, DICER1, SEC11A, CBX7, HEY2, SPDEF, BACE2, SNED1, LRIG1, CHD5, NOC2L, NUPR1, CKAP2, FOXD3, LAT,
LAMP3, DKK4, DKK2, GLS2, HPGDS, RPS6KA6, SGSM3, CDH20, FLVCR1, RGCC, SETD2, DROSHA, SCG3, NXT1, PYCARD, RMC1, PSAT1, STOML2, KLK14, IL22, ARHGEF4, FOXP3, DERL2, LINC00328, ERGIC2,
TRAPPC4, HSD17B7, IL23A, GDE1, NBAS, MPC1, NLK, SHC3, ING3, UGT1A1, SYTL2, ESRP1, TMEM70, MRGBP, FBXW7, MEG3, RAB20, GKN1, PMEPA1, CHPT1, ACKR3, AKR1B10, CRACD, INTS2, TSHZ3,
MUC3B, TP53INP2, CREBZF, IL21, NEUROG2, TSPYL2, TNMD, SOX17, GORASP1, SLC26A6, MARCKSL1, WNK1, GGCT, FTO, FSD1, BIRC7, CHPF, MUL1, NAA16, GALNT12, LIN28A, NANOG, DHDDS, WLS, FBXO11,
COL18A1, KCNH6, TXNDC5, TRAPPC9, FSD1L, IMMP2L, USP44, HHIPL1, MCHR2, CREB3L3, RIOX2, FYRD1, RERG, NKD1, SCIN, NAV3, KCNH7, CABLES1, DTD1, TEX30, CGB5, CGB8, SAT2, SLC26A7, SPPL3,
NOXO1, ADHFE1, GATA5, RSS, IL23R, LRATD1, CBLL2, TAMALIN, TXLNA, SPATA13, MAPK15, PCSK9, TINCR, HCA1, H19, BCL9L, LAMA1, RSPO1, HCAR2, ENPP7, TFAP2E, ARMH1, MACC1, ZNF582-DT, CCL4L1,
LIN28B, LIAT1, MIR106A, MIR10A, MIR130B, MIR139, MIR155, MIR15B, MIR18A, MIR183, MIR184, MIR186, MIR222, MIR23B, MIR27A, MIR27B, MIR29C, MIR30E, MIR31, MIR320A, MIR99A, PIM3, MIR367, MIR371A, MIR372,
MIR424, MIR20B, MIR451A, MIR452, MIR491, MIR511, MIR517C, MIR483, CRNDE, NORAD, UCA1, CXADRP1, MIR601, MIR760, GAEC1, MFT2, MIR1207, LINC01672, CCAT1, CAHM, TMX2-CTNND1, COMMD3-BMI1, MIR4506, EPIST, TPTEP2-CSNK1E,
RN7SL263P, H3P9, H3P28, H3P29

Disease: Adenoma
UMLS: C0001430
